Organism: Homo sapiens
Source: LncTarD

Negatively regulated targets (1):
- CDKN2B-AS1 (CDKN2B and CDKN2A antisense cis and trans regulatory RNA 1): Lung cancer, apoptosis process(-); PMID 25964559

Regulator (lncRNA or gene): GPLD1 (glycosylphosphatidylinositol specific phospholipase D1)
